microRNA set: cargo receptor activity
Species: Mus musculus
Database: miEAA, miRPathDB GO Molecular function mature

microRNAs (1):
mmu-miR-501-5p
